C19orf48
Homo sapiens, miEAA, NPInter precursor

microRNAs (7):
- hsa-mir-107
- hsa-mir-6838
- hsa-mir-137
- hsa-mir-194-2
- hsa-mir-98
- hsa-mir-32
- hsa-mir-24-1
